Organism: Saccharomyces cerevisiae
Source: YeastEnrichr library Pfam Domains 2019
Set type: genes whose proteins contain a domain or belong to a family

Genes (45):
NPL3 HRP1 NGR1 LHP1 NOP12 NOP8 MRD1 YRA2 NRD1 PUB1 SBP1 MIP6 SNP1 IST3 MRN1 GBP2 MUD1 WHI3 RNP1 NAM8 NSR1 JSN1 NAB3 PIN4 NOP4
WHI4 HSH49 NOP13 SGN1 PRP24 PRT1 RIM4 YME2 YRA1 HRB1 PUF2 CBC2 PES4 RRT5 RNA15 TIF35 CWC2 CUS2 PAB1 NOP15

Gene list: RRM 1
